Phenotype: abnormal ventral coat pigmentation
Species: Mus musculus
Database: Mouse Genome Informatics, Mammalian Phenotype annotations of single-gene genotypes
Description: irregular or unusual pigmentation of ventrum hair in relation to control animals
Identifier: MP:0008237
Parent terms: is a abnormal coat/hair pigmentation

Genes whose perturbation gives this phenotype (12):
- a (nonagouti): a<t-42J>/?; A<w>/?; A<w-J>/A<w-J> PMID:5798139; 15 more
- Btnt: Btnt/Btnt<+>
- Btnt2: Btnt2/Btnt2<+>
- Kit (Kit proto-oncogene receptor tyrosine kinase): Kit<tm3.1Bsm>/Kit<tm3.1Bsm> PMID:15024050; Kit<tm1.1Bsm>/Kit<W> PMID:15024050; Kit<tm3.1Bsm>/Kit<W> PMID:15024050
- Kitl (kit ligand): Kitl<Sl-22R>/Kitl<+> PMID:12242245; Kitl<Sl-31R>/Kitl<+> PMID:12242245; Kitl<Sl-36R>/Kitl<+> PMID:12242245; 7 more
- Pax3 (paired box 3): Pax3<Rwa>/Pax3<+> PMID:28043919
- Rgsc1246: Rgsc1246/Rgsc1246<+>
- Rgsc1513: Rgsc1513/Rgsc1513<+>
- Rgsc71: Rgsc71/Rgsc71<+>
- rs (recessive spotting): rs/rs PMID:4392283
- Tbx19 (T-box 19): Tbx19<tm1Jdr>/Tbx19<tm1Jdr> PMID:12651892
- Usf2 (upstream transcription factor 2): Usf2<tm1Msw>/Usf2<tm1Msw> PMID:9520440
